Organism: Mus musculus
Source: Rat Genome Database disease ontology annotations
Evidence codes: IAGP association of genotype and phenotype

Genes annotated directly (1):
- Umod (uromodulin): IAGP from MouseDO

Further genes annotated to more specific terms (10):
Abcg5, Pax2, Sec61a1, Prkag2, Hnf1b, Muc1, Gata4, Ren1, Park7, Apoa4

Disease: autosomal dominant tubulointerstitial kidney disease
A kidney disease that is characterized by normal urinalysis and slowly progressive chronic kidney disease, usually first noted in the teen years and progressing to end-stage renal disease between the third and seventh decades.
Identifier: DOID:0060062
Synonyms: ADTKD; familial juvenile hyperuricemic nephropathy; FJHN; GCKD; glomerulocystic kidney disease; hereditary interstitial kidney disease
Parent terms: is a autosomal dominant disease; is a hyperuricemia; is a kidney disease
Child terms with annotated genes: autosomal dominant tubulointerstitial kidney disease 2 (3); autosomal dominant tubulointerstitial kidney disease 4 (1); autosomal dominant tubulointerstitial kidney disease 5 (2); autosomal dominant tubulointerstitial kidney disease 6 (1); autosomal dominant tubulointerstitial kidney disease 1 (1); familial juvenile hyperuricemic nephropathy 3 (1); renal cysts and diabetes syndrome (5)
